# HP_INFANTILE_SPASMS

Organism: Homo sapiens
Source: MSigDB 2026.2.Hs, Human Phenotype Ontology

Infantile spasms. Infantile spasms represent a subset of \epileptic spasms\. Infantile Spasms are epileptic spasms starting in the first year of life (infancy). [https://orcid.org/0000-0001-8486-0558]

Members (179):
ACBD6, ACTL6B, ADGRG1, AFG2A, AFG2B, ALG13, ALG14, ALG2, APC2, ARFGEF1, ARID2, ARX, ASAH1, ATAD1, ATP2B1, ATP6V0C, ATP6V1A, BTD, CACNA1E, CAPRIN1, CASK, CDC40, CDH2, CDK19, CDKL5,
CEP85L, CHASERR, CHD3, CLCN4, CNPY3, CNTNAP2, CRELD1, CTNNA2, CUL3, D2HGDH, DCX, DEPDC5, DHX16, DHX37, DMXL2, DNM1, DOCK7, DOLK, DOT1L, DPAGT1, EEF1A2, EIF4A2, ERCC5, ERMARD, FBLN1,
FBXL4, FBXO28, FDXR, FH, GABBR2, GABRB3, GABRG2, GCDH, GCSH, GLUL, GNAO1, GNAQ, GNB1, GOLGA2, GRIN1, GRIN2B, GRM7, GUF1, HCFC1, HDAC4, HIBCH, HK1, IARS2, IFNG, INPP4A,
KCNA1, KCNB1, KCNH5, KCNQ5, KDM4B, KLHL20, LGI1, LONP1, MACF1, MAPK1, MECP2, MGAT2, MMACHC, MT-ATP6, MT-ND1, MT-ND2, MT-ND3, MT-ND4, MT-ND5, MT-ND6, MT-TK, MT-TL1, MT-TV, MT-TW, NACC1,
NAXD, NDUFAF8, NEDD4L, NEUROD2, NEXMIF, NGLY1, NPRL2, NPRL3, NTNG1, NTRK2, OTUD7A, PAFAH1B1, PCDH12, PDHA1, PHACTR1, PI4KA, PIGA, PIGP, PIGQ, PLCB1, PNKP, POLR1A, PPIL1, PPP2R5C, PRRT2,
PTPN23, RALGAPA1, RBSN, RHOBTB2, RNF13, RNU2-2, RUSC2, SCN1B, SCN2A, SCN3A, SEL1L, SEPSECS, SIK1, SLC19A3, SLC1A4, SLC25A10, SLC25A22, SLC32A1, SLC35A2, SMC1A, SPOUT1, SPTAN1, SPTBN1, SRPX2, STAMBP,
STRADA, STXBP1, SUCLA2, TANGO2, TMEM63B, TRA2B, TRIM8, TRPM3, TSC1, TSC2, TSEN15, TSEN2, TSEN34, TSEN54, TUBA1A, TUBA8, TUBB2A, TUBB2B, TUBB3, TUBG1, UBA5, UBR5, UFC1, UFSP2, UNC13A,
VPS53, WDR45, ZFHX3, ZNHIT3

Exact source: HP:0012469
